# abnormal vestibular saccular macula morphology

Organism: Mus musculus (genes given as human orthologs)
Source: Harmonizome dataset MPO Gene-Phenotype Associations
Set type: phenotype
Association: gene-phenotype associations from phenotyping studies of knockout mice
Measurement: association by various assays depending on phenotype

any structural anomaly of the oval neuroepithelial sensory receptor in the anterior wall of the saccule; hair cells of the neuroepithelium support the statoconial membrane and have terminal arborizations of vestibular nerve fibers around their bodies (Mammalian Phenotype Ontology, MP_0004330)

Genes (18):
- HOXA1 (homeobox A1)
- TMIE (transmembrane inner ear)
- PAX2 (paired box 2)
- TMC1 (transmembrane channel like 1)
- CDH23 (cadherin related 23)
- ATG4B (autophagy related 4B cysteine peptidase)
- GRXCR1 (glutaredoxin and cysteine rich domain containing 1)
- HMX3 (H6 family homeobox 3)
- MYO6 (myosin VI)
- DLX5 (distal-less homeobox 5)
- USH1G (USH1 protein network component sans)
- LOC102723475 (potassium voltage-gated channel subfamily E regulatory subunit 1B)
- MYO7A (myosin VIIA)
- GBX2 (gastrulation brain homeobox 2)
- SLC26A4 (solute carrier family 26 member 4)
- KCNJ10 (potassium inwardly rectifying channel subfamily J member 10)
- ESPN (espin)
- ATF2 (activating transcription factor 2)

Link: http://www.informatics.jax.org/searches/Phat.cgi?id=MP:0004330
